type II interferon binding (GO:0019964)
Homo sapiens, miEAA, GO Annotations indirect mature

microRNAs (23):
- hsa-miR-20b-5p
- hsa-miR-19b-3p
- hsa-miR-93-5p
- hsa-miR-4662a-5p
- hsa-miR-20a-5p
- hsa-miR-519d-3p
- hsa-miR-429
- hsa-miR-4709-3p
- hsa-miR-511-5p
- hsa-miR-19a-3p
- hsa-miR-200b-3p
- hsa-miR-141-3p
- hsa-miR-200c-3p
- hsa-miR-17-5p
- hsa-miR-8067
- hsa-miR-6508-5p
- hsa-miR-5692a
- hsa-miR-200a-3p
- hsa-miR-5680
- hsa-miR-4635
- hsa-miR-8078
- hsa-miR-106b-5p
- hsa-miR-431-5p
